# MP:0011440 increased kidney cell proliferation

Organism: Mus musculus
Source: Enrichr library MGI Mammalian Phenotype 2017
Set type: genes associated with a phenotype

Genes (12):
- Alms1 (ALMS1, centrosome and basal body associated)
- Cldn4 (claudin 4)
- Fas (Fas cell surface death receptor)
- Gadd45a (growth arrest and DNA-damage-inducible 45 alpha)
- Gdnf (glial cell line derived neurotrophic factor)
- Mks1 (MKS transition zone complex subunit 1)
- Mta2 (metastasis-associated gene family, member 2)
- Mtss1 (MTSS I-BAR domain containing 1)
- Nfe2l2 (nuclear factor, erythroid derived 2, like 2)
- Pkd1 (polycystin 1, transient receptor potential channel interacting)
- Pkd2 (polycystin 2, transient receptor potential cation channel)
- Rrm2b (ribonucleotide reductase M2 B (TP53 inducible))
